p75(NTR)-mediated signaling
Mus musculus, NCI-Nature Pathway Interaction Database, Enrichment Map gene sets

Note: members projected from human orthologs

Genes (65):
- Bcl2l11 (BCL2 like 11)
- Casp6 (caspase 6)
- Smpd2 (sphingomyelin phosphodiesterase 2, neutral)
- Prkacb (protein kinase, cAMP dependent, catalytic, beta)
- Ndn (necdin, MAGE family member)
- Psen1 (presenilin 1)
- Casp9 (caspase 9)
- Ikbkb (inhibitor of kappaB kinase beta)
- Plg (plasminogen)
- Prkcz (protein kinase C, zeta)
- Ncstn (nicastrin)
- Shc1 (src homology 2 domain-containing transforming protein C1)
- Xiap (X-linked inhibitor of apoptosis)
- Sort1 (sortilin 1)
- Aph1b (aph1 homolog B, gamma secretase subunit)
- Maged1 (MAGE family member D1)
- Lingo1 (leucine rich repeat and Ig domain containing 1)
- Ripk2 (receptor (TNFRSF)-interacting serine-threonine kinase 2)
- Mapk8 (mitogen-activated protein kinase 8)
- Adam17 (a disintegrin and metallopeptidase domain 17)
- Mapk9 (mitogen-activated protein kinase 9)
- Myd88 (myeloid differentiation primary response gene 88)
- Rhoc (ras homolog family member C)
- Birc2 (baculoviral IAP repeat-containing 2)
- Zfp369 (zinc finger protein 369)
- Mag (myelin-associated glycoprotein)
- Trp53 (transformation related protein 53)
- Bex1 (brain expressed X-linked 1)
- Diablo (diablo, IAP-binding mitochondrial protein)
- Chuk (conserved helix-loop-helix ubiquitous kinase)
- Irak1 (interleukin-1 receptor-associated kinase 1)
- Pik3ca (phosphatidylinositol-4,5-bisphosphate 3-kinase catalytic subunit alpha)
- Bdnf (brain derived neurotrophic factor)
- Bad (BCL2-associated agonist of cell death)
- Omg (oligodendrocyte myelin glycoprotein)
- Furin (furin, paired basic amino acid cleaving enzyme)
- Ntf3 (neurotrophin 3)
- Akt1 (Akt serine/threonine kinase 1)
- Ntrk1 (neurotrophic tyrosine kinase, receptor, type 1)
- Prkci (protein kinase C, iota)
- Apaf1 (apoptotic peptidase activating factor 1)
- Traf6 (TNF receptor-associated factor 6)
- Casp3 (caspase 3)
- Ywhae (tyrosine 3-monooxygenase/tryptophan 5-monooxygenase activation protein, epsilon polypeptide)
- Ngf (nerve growth factor)
- Mapk10 (mitogen-activated protein kinase 10)
- Ntf5 (neurotrophin 5)
- Sqstm1 (sequestosome 1)
- Rac1 (Rac family small GTPase 1)
- App (amyloid beta precursor protein)
- Ngfr (nerve growth factor receptor (TNFR superfamily, member 16))
- Mmp3 (matrix metallopeptidase 3)
- Bex3 (brain expressed X-linked 3)
- Pik3r1 (phosphoinositide-3-kinase regulatory subunit 1)
- Rhob (ras homolog family member B)
- E2f1 (E2F transcription factor 1)
- Mageh1 (MAGE family member H1)
- Nsmce3 (NSE3 homolog, SMC5-SMC6 complex component)
- Arhgdia (Rho GDP dissociation inhibitor alpha)
- Mmp7 (matrix metallopeptidase 7)
- Rtn4 (reticulon 4)
- Prdm4 (PR domain containing 4)
- Rhoa (ras homolog family member A)
- Birc3 (baculoviral IAP repeat-containing 3)
- Ikbkg (inhibitor of kappaB kinase gamma)
